Organism: Gallus gallus
Source: Gene Ontology annotations
Aspect: biological process
Evidence codes: IEA electronic annotation

Genes annotated directly (2):
- SLC7A5 (solute carrier family 7 member 5): involved in, IEA
- SLC43A2 (solute carrier family 43 member 2): involved in, IEA

GO term: methionine transport
The directed movement of methionine, 2-amino-4-(methylthio)butanoic acid, into, out of or within a cell, or between cells, by means of some agent such as a transporter or pore.
Identifier: GO:0015821
Parent terms: is a sulfur amino acid transport; is a amino acid transport
